PMC3904823-pone.0084611.s010.docx-0-Edge 3-7 396 - UP DOWN 1
Homo sapiens, Enrichr library Rummagene signatures

Study: PMC3904823
Set type: gene sets mined from supplementary tables of open-access papers
Resource: https://rummagene.com/

Labelled up (326):
ABCB6, ABHD5, ABTB3, ACAA1, ACLY, ACOT7, ACTA2, ADA, ADAM15, ADCK5, ADCY3, ADM, ADRM1, AEN, AGBL5, AGPAT2, AK1, ALDOA, AP1S1, AP2S1, AP3B2, ARFGAP1, ARHGEF18, ARPC5L, ATF3,
ATOX1, ATP1A1, ATP1B3, ATP5MF, ATP6V0B, ATP6V0C, ATP6V0D1, ATP6V1E1, ATP6V1F, AURKAIP1, AVPI1, B4GALT1, BAIAP2, BAX, BCAP31, BMP7, BRMS1, BRPF1, CABYR, CCDC3, CCM2, CCND3, CCS, CD151, CD81,
CDC25B, CDC37, CDIPT, CDKN1A, CDR2L, CEBPA, CEBPB, CFL1, CHSY1, CIAO2B, CIB1, CKS2, CLPTM1, CNFN, CORO1B, COX5B, COX6B1, COX8A, CRELD2, CRISPLD2, CSNK2B, CST3, CTH, CTNNA1, CTSB,
CTSL, CTSV, CYC1, CYTH2, DACT3, DBI, DCAF7, DCXR, DDOST, DEDD2, DEXI, DGKQ, DGUOK, DHDH, DHRS3, DOLK, DPYSL4, DRAP1, DUSP5, DYNLL1, EHD1, EI24, EIF2B2, EIF4A3, ENDOG,
EPAS1, ESPN, EXOC7, FADS1, FAM53C, FAM89A, FASN, FDX2, FGFR3, FGFRL1, FOXC1, FSCN1, FUCA1, FZD9, G6PD, GADD45A, GADD45B, GALR2, GDF15, GLIPR2, GLS2, GM2A, GNAS, GPAA1, GPC1,
GPRC5C, GPS1, GPS2, GPX4, GRIN2C, GRPEL1, GUK1, GYG1, H2AC18, H2AC19, H2AC20, H2AC21, H2AC25, H2AC4, H2AC8, H2AJ, H2BC13, H3-3A, H3-5, HAGH, HBEGF, HES2, HES6, HIC2, HOXA5,
HPCAL1, HRAS, HSPA1A, ID2, IDH2, IL17D, INPP1, INPPL1, IRX2, ISCU, ISG15, ITPRIPL2, JAG2, KAT8, KCTD5, KIAA2013, KREMEN2, LAMTOR2, LAPTM4B, LMF2, LMNA, LRPAP1, MAFB, MAN1B1, MCOLN1,
MDH2, MDK, METRN, MFGE8, MGAT1, MIB2, MLEC, MMP15, MRPL33, MRPL53, MRPS12, MRPS6, MSX1, MTCH1, MXD4, MYL6, NACC2, NADSYN1, NARF, NCOA4, NDUFA13, NDUFA7, NDUFB2, NEU1, NINJ1,
NMB, NME1-NME2, NME2, NME2P1, NOTCH1, NPEPL1, NSMF, NTRK1, NUDT16L1, NXF1, ODC1, OTUB1, PAM16, PDLIM7, PGAP6, PGD, PHETA1, PHLDA2, PHPT1, PHYH, PKM, POLDIP3, POLR2A, POLR2H, POR,
PPM1D, PRDX1, PRDX6, PRMT1, PRNP, PRR7, PSMB10, PTPN1, RAB37, RAB7A, RALGDS, RAP1GAP, RASD1, RBM38, RBPMS2, RFNG, RHBDD2, RHBDF1, RHBDF2, ROM1, RPL34, RRAGA, S100A13, SAC3D1, SAT1,
SBF1, SCYL1, SDC1, SELENOK, SERF2, SERPINE2, SERPINH1, SERTAD1, SFN, SIRPA, SLC25A25, SLC25A39, SLC29A4, SLC2A8, SLC30A3, SLC33A2, SLC3A2, SLC49A4, SLC6A8, SLC7A5, SLC9A1, SMAP2, SOD1, SOD2, SPHK1,
SRF, SSR4, STUB1, STX5, SULF2, SURF1, SUSD6, SYNM, SYVN1, TAP1, TAX1BP3, TBX2, TENT5A, TESC, TESK1, TFF1, TFF3, TLCD1, TMA7, TMA7B, TMBIM6, TMEM134, TMEM158, TMEM208, TNFRSF10A,
TNFRSF10B, TNFRSF10C, TNFRSF10D, TP53I13, TPI1, TSPAN17, TSPAN4, TSPO, TYMS, UBA52, UBB, UBL5, UFSP1, UNC93B1, UPP1, UQCRQ, VASN, VPS37D, WDR1, XPC, YBX3, ZDHHC9, ZNF324, ZNF324B, ZNF593,
ZNHIT1
